Brain injury chronic
Rattus norvegicus, miEAA, MNDR mature

microRNAs (87):
rno-miR-448-3p, rno-miR-23b-3p, rno-miR-21-5p, rno-miR-196a-5p, rno-miR-138-5p, rno-miR-126a-3p, rno-miR-92a-3p, rno-miR-30e-5p, rno-miR-125a-5p, rno-miR-877, rno-miR-34b-5p, rno-miR-214-3p, rno-miR-374-5p, rno-miR-376b-3p, rno-let-7a-5p, rno-miR-199a-5p, rno-miR-320-3p, rno-miR-128-3p, rno-miR-17-5p, rno-miR-488-3p, rno-miR-101a-3p, rno-miR-33-5p, rno-miR-449a-5p, rno-miR-15b-5p, rno-miR-434-3p,
rno-miR-139-5p, rno-miR-99b-5p, rno-miR-301a-3p, rno-miR-16-5p, rno-miR-98-5p, rno-miR-29c-3p, rno-miR-20b-3p, rno-miR-483-3p, rno-miR-376c-3p, rno-miR-187-3p, rno-miR-101b-3p, rno-miR-146a-5p, rno-miR-342-3p, rno-miR-330-3p, rno-miR-503-5p, rno-miR-125b-5p, rno-miR-9a-5p, rno-miR-191a-5p, rno-miR-1-3p, rno-miR-132-3p, rno-miR-7b, rno-miR-485-5p, rno-miR-185-5p, rno-miR-375-3p, rno-miR-181a-5p,
rno-miR-210-3p, rno-miR-151-3p, rno-miR-494-3p, rno-miR-146b-5p, rno-miR-218a-5p, rno-miR-134-5p, rno-let-7c-5p, rno-miR-10a-5p, rno-miR-130a-3p, rno-miR-124-3p, rno-miR-206-3p, rno-miR-153-3p, rno-miR-204-5p, rno-miR-211-5p, rno-miR-142-5p, rno-miR-29b-3p, rno-miR-32-5p, rno-miR-34c-5p, rno-miR-140-3p, rno-miR-423-3p, rno-miR-10b-5p, rno-miR-144-3p, rno-miR-297, rno-miR-96-5p, rno-miR-219a-5p,
rno-miR-335, rno-miR-150-5p, rno-miR-192-5p, rno-miR-139-3p, rno-miR-296-5p, rno-miR-22-3p, rno-miR-345-5p, rno-let-7f-5p, rno-miR-106b-5p, rno-miR-451-5p, rno-miR-429, rno-miR-141-3p
